meconium aspiration syndrome
Caenorhabditis elegans, Alliance of Genome Resources disease annotations

A lung disease that is characterized by a newborn breathing in a mixture of meconium and amniotic fluid into the lungs around the time of delivery.

Identifier: DOID:11049
Synonyms: meconium aspiration; meconium inhalation; neonatal aspiration of meconium
Parent terms: is a syndrome; is a Lung Injury; is a Fetal Diseases; is a Infant, Newborn, Diseases; is a Respiration Disorders
Evidence codes: IEA electronic annotation

Associated genes (5):
- atf-2 (Transcription factor atf-2): implicated via orthology, IEA based on Atf2 (Mmu)
- srp-2 (Serpin domain-containing protein): marker via orthology, IEA based on Agt (Rno)
- srp-6 (Serpin domain-containing protein): marker via orthology, IEA based on Agt (Rno)
- srp-7 (Serpin domain-containing protein): marker via orthology, IEA based on Agt (Rno)
- srp-8 (Serpin domain-containing protein): marker via orthology, IEA based on Agt (Rno)
